organic hydroxy compound transport
Saccharomyces cerevisiae S288C, Gene Ontology annotations

The directed movement of an organic hydroxy compound (organic alcohol) into, out of or within a cell, or between cells, by means of some agent such as a transporter or pore. An organic hydroxy compound is an organic compound having at least one hydroxy group attached to a carbon atom.

Identifier: GO:0015850
Synonyms: organic alcohol transport
Parent terms: is a transport
Child terms with annotated genes: lactate transport (1); polyol transmembrane transport (14); myo-inositol transport (4); fluconazole transport (1); sterol transport (28); pyridoxal phosphate transport (1); ethanolamine transport (1); isopropylmalate transport (1)
Aspect: biological process
Evidence codes: IMP mutant phenotype

Genes annotated directly (1):
- HOL1 (Hol1p): involved in, IMP PMID:2405251

Further genes annotated to more specific terms (47):
- LAM1 (Lam1p)
- OSH6 (oxysterol-binding protein OSH6)
- ITR1 (myo-inositol transporter ITR1)
- HXT17 (hexose transporter HXT17)
- PRY2 (sterol-binding protein)
- FPS1 (Fps1p)
- STL1 (glucose-inactivated glycerol proton symporter STL1)
- GUP1 (O-acyltransferase)
- LAF1 (Laf1p)
- AUS1 (ATP-binding cassette sterol transporter AUS1)
- NCR1 (sphingolipid transporter)
- AQY3 (Aqy3p)
- SKM1 (putative serine/threonine protein kinase SKM1)
- OAC1 (Oac1p)
- PDR11 (ATP-binding cassette multidrug transporter PDR11)
- OSH3 (oxysterol-binding protein related protein OSH3)
- ITR2 (myo-inositol transporter ITR2)
- CIN10 (Cin10p)
- OSH2 (oxysterol-binding protein related protein OSH2)
- STE20 (mitogen-activated protein kinase kinase kinase kinase STE20)
- JEN1 (monocarboxylate/H+ symporter)
- PRY3 (Pry3p)
- PRY1 (sterol-binding protein)
- YFL040W (uncharacterized protein)
- DMO1 (Dmo1p)
- GUP2 (putative O-acyltransferase)
- DET1 (acid phosphatase DET1)
- LAM4 (Lam4p)
- OSH7 (oxysterol-binding protein related protein OSH7)
- HNM1 (Hnm1p)
- MTM1 (Mtm1p)
- SWH1 (oxysterol-binding protein related protein SWH1)
- HXT11 (hexose transporter HXT11)
- NPC2 (sterol transporter)
- CLA4 (serine/threonine protein kinase CLA4)
- KES1 (oxysterol-binding protein KES1)
- FLR1 (Flr1p)
- HXT15 (hexose transporter HXT15)
- LAM6 (Lam6p)
- YSP2 (Ysp2p)
- ARV1 (sterol homeostasis protein ARV1)
- HXT13 (hexose transporter HXT13)
- LAM5 (Lam5p)
- HES1 (oxysterol-binding protein related protein HES1)
- SIP3 (Sip3p)
- DAN1 (Dan1p)
- HXT16 (hexose transporter HXT16)
